Gene set: PMC5192074-emm2016129x8.xlsx-Metabolic Pathway DGEs-down-Gene Symbol
Species: Homo sapiens
Database: Enrichr library Rummagene signatures
Study: PMC5192074
Set type: gene sets mined from supplementary tables of open-access papers
Resource: https://rummagene.com/

Labelled down (70):
GLCE UPP1 PRODH2 CHPT1 POLE3 DNMT1 CTH GALNT13 PFAS POLD3 GMDS AGMAT DDC EBP CYCS CPS1 DEGS2 POLE2 PPT1 PLCE1 ALG10 NADK2 DNMT3B PRPS2 ENPP1
HGD DPYD CBR3 IMPA2 PCK2 PAICS ALG10B BAAT PIGA DHFR2 ASNS TK1 HPD RRM1 DCK CBS POLR3G PYCR1 PRPS1 POLA1 BCAT1 PRIM1 POLA2 POLE POLD1
SEPHS1 B4GALNT1 RPIA COQ2 PHGDH GMPS DHFR PRIM2 GALNT14 MTHFD2 RRM2 DUT ST6GAL2 SMS DTYMK B4GALT4 FH SHMT1 HMGCS1 ACADM
